microRNA set: Leishmaniasis
Species: Rattus norvegicus
Database: miEAA, KEGG mature

microRNAs (17):
- rno-miR-21-5p
- rno-miR-200a-3p
- rno-miR-181c-5p
- rno-miR-144-3p
- rno-miR-203a-3p
- rno-miR-290
- rno-miR-29b-3p
- rno-miR-199a-5p
- rno-miR-9a-5p
- rno-miR-344b-1-3p
- rno-miR-146a-5p
- rno-miR-24-3p
- rno-miR-29a-3p
- rno-miR-124-3p
- rno-miR-350
- rno-miR-351-3p
- rno-miR-27a-3p
